microRNA set: Endosomal Sorting Complex Required For Transport (ESCRT)
Species: Homo sapiens
Database: miEAA, miRPathDB Reactome mature

microRNAs (11):
hsa-miR-130a-3p, hsa-miR-130b-3p, hsa-miR-301a-3p, hsa-miR-301b-3p, hsa-miR-3666, hsa-miR-4295, hsa-miR-454-3p, hsa-miR-488-3p, hsa-miR-653-5p, hsa-miR-6716-5p, hsa-miR-6730-5p
